# autosomal recessive intellectual developmental disorder 77

Organism: Xenopus tropicalis
Source: Alliance of Genome Resources disease annotations
Evidence codes: IEA electronic annotation

An autosomal recessive intellectual developmental disorder that is characterized by global developmental delay with variably impaired cognitive development apparent from infancy and that has material basis in homozygous mutation in the CEP104 gene on chromosome 1p36.

Associated genes (1):
- cep104 (centrosomal protein 104kDa): implicated via orthology, IEA based on CEP104 (Hsa)

Identifier: DOID:0081236
Synonyms: MRT77
Parent terms: is a autosomal recessive intellectual developmental disorder
